Relations of Homo sapiens ASPA in MSigDB transcription factor motif sets, through Pathway Commons

ASPA has its expression controlled by FOXF2; FOXJ1; FOXO4; FOXQ1; HNF1A; IRF1; IRF2; IRF8; MYB; PITX2; POU3F2; REPIN1; SRF; STAT1; STAT2.